regulation of angiogenesis
Mus musculus, Gene Ontology annotations

Any process that modulates the frequency, rate or extent of angiogenesis.

Identifier: GO:0045765
Parent terms: is a regulation of anatomical structure morphogenesis; is a regulation of vasculature development
Regulates: regulates angiogenesis
Child terms with annotated genes: negative regulation of angiogenesis (118); positive regulation of angiogenesis (192); regulation of vascular wound healing (11); regulation of sprouting angiogenesis (50); regulation of blood vessel branching (8)
Aspect: biological process
Evidence codes: IBA biological aspect of ancestor; IDA direct assay; IEA electronic annotation; IGI genetic interaction; IMP mutant phenotype; ISO sequence orthology; ISS sequence or structural similarity; NAS non-traceable author statement; TAS traceable author statement

Genes annotated directly (35):
- Mapk7 (mitogen-activated protein kinase 7): acts upstream of or within, IMP PMID:12221099
- Tek (TEK receptor tyrosine kinase): acts upstream of or within, IMP PMID:9683559 | involved in, IEA
- Lrrc78 (leucine rich repeat containing 78): involved in, IBA
- Itga5 (integrin alpha 5 (fibronectin receptor alpha)): involved in, IGI with RNAcentral:URS0000329B12_10090 PMID:19460962; IEA
- Prok1 (prokineticin 1): acts upstream of or within, IDA PMID:12746324
- Or10j5 (olfactory receptor family 10 subfamily J member 5): involved in, IMP PMID:25791473; IEA; ISO
- Pdcd10 (programmed cell death 10): involved in, NAS PMID:17657516
- Nf1 (neurofibromin 1): acts upstream of or within, IMP (regulates angiogenesis) PMID:16288202 | involved in, ISO
- Angpt2 (angiopoietin 2): involved in, TAS PMID:20299672; IEA
- Serpine1 (serine (or cysteine) peptidase inhibitor, clade E, member 1): acts upstream of or within, IDA PMID:11818362
- Adgra2 (adhesion G protein-coupled receptor A2): involved in, IMP PMID:21071672
- Tnfrsf12a (tumor necrosis factor receptor superfamily, member 12a): involved in, IDA (occurs in cornea) PMID:11728344
- Rapgef3 (Rap guanine nucleotide exchange factor (GEF) 3): acts upstream of or within, ISO | involved in, IEA; ISO
- Wars1 (tryptophanyl-tRNA synthetase1): involved in, IEA; ISO
- Krit1 (KRIT1, ankyrin repeat containing): involved in, NAS PMID:17657516
- Vash1 (vasohibin 1): involved in, IEA; IBA
- Tspan12 (tetraspanin 12): involved in, IMP PMID:19837033
- Emp2 (epithelial membrane protein 2): involved in, ISS; IEA; ISO
- Efna1 (ephrin A1): involved in, IDA PMID:16782872
- Vash2 (vasohibin 2): involved in, IEA; IBA
- Reck (reversion-inducing-cysteine-rich protein with kazal motifs): involved in, IMP PMID:28803732
- Vegfc (vascular endothelial growth factor C): involved in, IEA
- Egln1 (egl-9 family hypoxia-inducible factor 1): involved in, IMP PMID:18500250
- Rnh1 (ribonuclease/angiogenin inhibitor 1): involved in, IBA; IEA; ISO
- Plxnd1 (plexin D1): involved in, IMP PMID:17318185
- Ccm2 (cerebral cavernous malformation 2): involved in, NAS PMID:17657516
- Bmper (BMP-binding endothelial regulator): involved in, IBA
- Ninj1 (ninjurin 1): involved in, IMP PMID:25766274
- Epha2 (Eph receptor A2): involved in, IDA PMID:16782872
- Lep (leptin): involved in, ISS; IEA; ISO
- Pik3cg (phosphatidylinositol-4,5-bisphosphate 3-kinase catalytic subunit gamma): involved in, IEA; ISO
- Id1 (inhibitor of DNA binding 1, HLH protein): acts upstream of or within, IMP PMID:12498716
- Ets1 (Ets proto-oncogene 1, transcription factor): involved in, ISS; ISO
- Fkbpl (FK506 binding protein-like): acts upstream of or within, IMP PMID:25767277
- Sp100 (nuclear antigen Sp100): involved in, ISS; ISO

Genes annotated directly: involved in, ISO (4):
- Csprs (component of Sp100-rs)
- Cxcr2 (C-X-C motif chemokine receptor 2)
- Pde3b (phosphodiesterase 3B, cGMP-inhibited)
- Ppp1r15a (protein phosphatase 1, regulatory subunit 15A)

Complexes and other annotated entities (1):
- CCM complex: involved in, NAS PMID:17657516

Further genes annotated to more specific terms (286):
Aggf1, Ddah1, Ppp1r16b, Epha1, Ctnnb1, Col4a2, Acvrl1, Tnfrsf1a, Sema3e, Adm, Grn, Mmp9, Mir23a, Efna3, Tbxa2r, Serpinf1, Tafa5, Synj2bp, Klf4, Rhoj, Mdk, Spry2, Tcf4, Mir24-2, Pdcd6,
Fut1, Hipk2, Tnn, Thbs4, Hmga2, Cyp1b1, Ago2, Ccl11, Sema5a, Pkm, Adrb2, Aplnr, Agt, Ccl24, Itgb3, Prkd1, Adgrg6, Add1, Sash1, Cela1, Pxn, Angpt4, Abcc8, Foxc1, Vegfa,
Prkd2, Adgrb1, Ccbe1, Plg, Ccl2, Pak4, Rras, Smoc2, Sema6a, Adamts1, Lif, Ptgis, Sparc, Ism1, Cldn5, Sp1, Cxcl10, Cx3cr1, Sh2b3, Kdr, Hk2, Sulf1, Yjefn3, Rhob, Sirt6,
Sbp, Apoh, Runx1, Gtf2i, Atp2b4, Spred1, Hgf, Cdh5, Tlr3, Uts2, Grem1, Ghsr, Creb3l1, Clic3, Alox5, Itgb8, Fut2b, Hrg, Fgf2, Sirt1, Lgals3, Plcg1, Adgrb2, Rela, Tnmd,
Pik3r6, Fgf1, Nodal, Stard13, Cd36, Itgax, Epn1, Shh, Il10, Anxa3, Glul, Angptl3, C3ar1, Erap1, Ceacam1, Itgb2, Abl1, Gata4, Hmox1, Fyn, Dcn, Mir23b, Rock1, Pgf, Pdcl3,
Sfrp2, Btg1, Ramp2, Chrna7, Emilin2, Hhex, Il1a, Emilin1, Jcad, Sbpl, Adamts9, Optc, Ccl5, Cybb, Tie1, Flt1, Shc1, Hif1a, C6, Adgrb3, Crhr2, Emc10, Nfe2l2, Nr2e1, Hyal1,
Ptprm, Cemip2, Gata2, Il17f, E2f2, Ccr2, Prl2c2, Jak1, Notch4, Tgfb2, Ecm1, Hspb6, Minar1, Thbs1, Ptn, Prl7d1, Vegfb, Chi3l1, Amot, Rgcc, Adam12, Isl1, Pparg, Ghrl, Tnf,
Plk2, Gab1, Naxe, Tspan18, Il1b, Brca1, Stat3, Foxj2, Ptpn6, Tjp1, Pik3cb, Mir27b, Tert, Foxc2, Wnt5a, Adm2, Slc39a12, Gdf2, Gata6, Gpr4, Sphk1, Cx3cl1, Igf2, Nras, Cma1,
Eng, Pgk1, Akt3, Mir24-1, Smad1, Klf2, Mir27a, Ntrk1, C5ar1, Atf2, Nrp1, Slc12a2, Cxcr4, Prkca, Fgf18, Ago1, Rock2, Mir329, Pml, Ngp, Camp, Psg22, Tgm2, Ngfr, Wars2,
Aqp1, Fbln5, Nos3, Hhip, Dab2ip, Zc3h12a, Pdpk1, Cysltr1, Thbs2, Mecp2, Cxcr3, Hc, Dll1, Ctnnd1, Agtr1a, Zfp354c, Jmjd8, F3, Cd59a, Apela, Ecscr, S100a1, Epn2, Stab1, Tgfbr2,
Cysltr2, Prkcb, Cd160, Dsg2, Ptk2b, Ccn6, Cd34, Fasl, Qki, Stat1, Foxo4, Xbp1, Hpse, Pik3cd, Hspb1, Hgs, Gadd45a, Uts2r, Ccr3, Cnmd, Hoxa5, Wnk1, Itgb1, Lrg1, Mtdh,
Pf4, Sars1, Hmgb1, Jup, Col4a3, Stim1, Rtn4, Sema4a, C3, Cd40, Mydgf
